# histone H4K5ac reader activity

Organism: Macaca mulatta
Source: Gene Ontology annotations
Aspect: molecular function
Evidence codes: IEA electronic annotation

A histone reader that recognizes a histone H4 acetylated at lysine 5.

Genes annotated directly (1):
- BRD2 (bromodomain containing 2): enables, IEA

Identifier: GO:0140012
Parent terms: is a histone H4 reader activity
